microRNA set: GO0001046 core promoter sequence specific dna binding
Species: Homo sapiens
Database: miEAA, miRWalk GO mature

microRNAs (40):
hsa-let-7b-5p, hsa-let-7c-5p, hsa-miR-1-3p, hsa-miR-101-3p, hsa-miR-129-2-3p, hsa-miR-129-5p, hsa-miR-130a-3p, hsa-miR-132-3p, hsa-miR-138-5p, hsa-miR-145-5p, hsa-miR-151a-5p, hsa-miR-17-5p, hsa-miR-181a-5p, hsa-miR-181b-5p, hsa-miR-18a-5p, hsa-miR-18b-5p, hsa-miR-191-5p, hsa-miR-193b-3p, hsa-miR-199a-5p, hsa-miR-19a-3p, hsa-miR-19b-3p, hsa-miR-204-5p, hsa-miR-206, hsa-miR-20b-5p, hsa-miR-21-5p,
hsa-miR-22-3p, hsa-miR-221-3p, hsa-miR-222-3p, hsa-miR-223-3p, hsa-miR-26a-5p, hsa-miR-26b-5p, hsa-miR-29b-3p, hsa-miR-302c-3p, hsa-miR-30b-5p, hsa-miR-30c-5p, hsa-miR-335-5p, hsa-miR-340-5p, hsa-miR-9-5p, hsa-miR-92a-3p, hsa-miR-98-5p
